resistance to chemicals: decreased (isobutanol)
Saccharomyces cerevisiae S288C, Saccharomyces Genome Database phenotype annotations

Parent terms: is a resistance to chemicals: decreased

Genes whose perturbation gives this phenotype (164):
- ADK1: null, systematic mutation set, significant growth reduction relative to wt after treatment with isobutanol PMID:34645498
- ADO1: null, systematic mutation set, significant growth reduction relative to wt after treatment with isobutanol PMID:34645498
- AMD1: null, systematic mutation set, significant growth reduction relative to wt after treatment with isobutanol PMID:34645498
- ANP1: null, systematic mutation set, significant growth reduction relative to wt after treatment with isobutanol PMID:34645498
- ARD1: null, systematic mutation set, significant growth reduction relative to wt after treatment with isobutanol PMID:34645498
- ARO1: null, systematic mutation set, significant growth reduction relative to wt after treatment with isobutanol PMID:34645498
- ARO2: null, systematic mutation set, significant growth reduction relative to wt after treatment with isobutanol PMID:34645498
- ATG1: null, systematic mutation set, significant growth reduction relative to wt after treatment with isobutanol PMID:34645498
- ATP1: null, classical genetics, hypersensitive to treatment with 2% isobutanol relative to wt using spot assays PMID:38708451
- ATP11: null, systematic mutation set, significant growth reduction relative to wt after treatment with isobutanol PMID:34645498
- ATP14: null, classical genetics, hypersensitive to treatment with 2% isobutanol relative to wt using spot assays PMID:38708451
- ATP2 (F1F0 ATP synthase subunit beta): null, classical genetics, hypersensitive to treatment with 2% isobutanol relative to wt using spot assays PMID:38708451
- ATP3: null, classical genetics, hypersensitive to treatment with 2% isobutanol relative to wt using spot assays PMID:38708451
- BEM1: null, systematic mutation set, significant growth reduction relative to wt after treatment with isobutanol PMID:34645498
- BFR1: null, systematic mutation set, significant growth reduction relative to wt after treatment with isobutanol PMID:34645498
- BUD25: null, systematic mutation set, significant growth reduction relative to wt after treatment with isobutanol PMID:34645498
- BUD27: null, systematic mutation set, significant growth reduction relative to wt after treatment with isobutanol PMID:34645498
- CAL4 (Cal4p): null, systematic mutation set, significant growth reduction relative to wt after treatment with isobutanol PMID:34645498
- CCE1: null, systematic mutation set, significant growth reduction relative to wt after treatment with isobutanol PMID:34645498
- CCR4: null, systematic mutation set, significant growth reduction relative to wt after treatment with isobutanol PMID:34645498
- CCW12: null, systematic mutation set, significant growth reduction relative to wt after treatment with isobutanol PMID:34645498
- CDC40: null, systematic mutation set, significant growth reduction relative to wt after treatment with isobutanol PMID:34645498
- COQ4: null, systematic mutation set, significant growth reduction relative to wt after treatment with isobutanol PMID:34645498
- COX15: null, systematic mutation set, significant growth reduction relative to wt after treatment with isobutanol PMID:34645498
- CSF1 (Csf1p): null, systematic mutation set, significant growth reduction relative to wt after treatment with isobutanol PMID:34645498
- CTF4: null, systematic mutation set, significant growth reduction relative to wt after treatment with isobutanol PMID:34645498
- CTK1: null, systematic mutation set, significant growth reduction relative to wt after treatment with isobutanol PMID:34645498
- CTK2: null, systematic mutation set, significant growth reduction relative to wt after treatment with isobutanol PMID:34645498
- CWP2: null, systematic mutation set, significant growth reduction relative to wt after treatment with isobutanol PMID:34645498
- CYB5: null, systematic mutation set, significant growth reduction relative to wt after treatment with isobutanol PMID:34645498
- DEF1: null, systematic mutation set, significant growth reduction relative to wt after treatment with isobutanol PMID:34645498
- DEG1: null, systematic mutation set, significant growth reduction relative to wt after treatment with isobutanol PMID:34645498
- DEP1: null, systematic mutation set, significant growth reduction relative to wt after treatment with isobutanol PMID:34645498
- DOC1: null, systematic mutation set, significant growth reduction relative to wt after treatment with isobutanol PMID:34645498
- ELM1: null, systematic mutation set, significant growth reduction relative to wt after treatment with isobutanol PMID:34645498
- EMC1: null, systematic mutation set, significant growth reduction relative to wt after treatment with isobutanol PMID:34645498
- ERP3: null, systematic mutation set, significant growth reduction relative to wt after treatment with isobutanol PMID:34645498
- EST1: null, systematic mutation set, significant growth reduction relative to wt after treatment with isobutanol PMID:34645498
- FAB1 (1-phosphatidylinositol-3-phosphate 5-kinase): null, systematic mutation set, significant growth reduction relative to wt after treatment with isobutanol PMID:34645498
- FKS1 (1,3-beta-D-glucan synthase): null, systematic mutation set, significant growth reduction relative to wt after treatment with isobutanol PMID:34645498
- FYV6: null, systematic mutation set, significant growth reduction relative to wt after treatment with isobutanol PMID:34645498
- GET1: null, systematic mutation set, significant growth reduction relative to wt after treatment with isobutanol PMID:34645498
- GET2: null, systematic mutation set, significant growth reduction relative to wt after treatment with isobutanol PMID:34645498
- GLO3: null, systematic mutation set, significant growth reduction relative to wt after treatment with isobutanol PMID:34645498
- GND1: null, systematic mutation set, significant growth reduction relative to wt after treatment with isobutanol PMID:34645498; null, classical genetics, poor growth relative to wt in the presence of 1% isobutanol using spot assays, and ~25% lower growth PMID:38708451
- GON7 (chromatin DNA-binding EKC/KEOPS complex subunit GON7): null, systematic mutation set, significant growth reduction relative to wt after treatment with isobutanol PMID:34645498
- GRR1: null, systematic mutation set, significant growth reduction relative to wt after treatment with isobutanol PMID:34645498
- HOC1: null, systematic mutation set, significant growth reduction relative to wt after treatment with isobutanol PMID:34645498
- HOF1: null, systematic mutation set, significant growth reduction relative to wt after treatment with isobutanol PMID:34645498
- HRD3: null, systematic mutation set, significant growth reduction relative to wt after treatment with isobutanol PMID:34645498
- HSL7: null, systematic mutation set, significant growth reduction relative to wt after treatment with isobutanol PMID:34645498
- HUR1 (Hur1p): null, systematic mutation set, significant growth reduction relative to wt after treatment with isobutanol PMID:34645498
- ICP55: null, systematic mutation set, significant growth reduction relative to wt after treatment with isobutanol PMID:34645498
- IME4: null, systematic mutation set, significant growth reduction relative to wt after treatment with isobutanol PMID:34645498
- IRC23: null, systematic mutation set, significant growth reduction relative to wt after treatment with isobutanol PMID:34645498
- ISA1: null, systematic mutation set, significant growth reduction relative to wt after treatment with isobutanol PMID:34645498
- ISA2: null, systematic mutation set, significant growth reduction relative to wt after treatment with isobutanol PMID:34645498
- KRE28: null, systematic mutation set, significant growth reduction relative to wt after treatment with isobutanol PMID:34645498
- LOA1: null, systematic mutation set, significant growth reduction relative to wt after treatment with isobutanol PMID:34645498
- MAY24: null, systematic mutation set, significant growth reduction relative to wt after treatment with isobutanol PMID:34645498
- MNN10 (alpha-1,6-mannosyltransferase): null, systematic mutation set, significant growth reduction relative to wt after treatment with isobutanol PMID:34645498
- MNN11 (alpha-1,6-mannosyltransferase): null, systematic mutation set, significant growth reduction relative to wt after treatment with isobutanol PMID:34645498
- MRC1: null, systematic mutation set, significant growth reduction relative to wt after treatment with isobutanol PMID:34645498
- MRP10: null, systematic mutation set, significant growth reduction relative to wt after treatment with isobutanol PMID:34645498
- MSH4: null, systematic mutation set, significant growth reduction relative to wt after treatment with isobutanol PMID:34645498
- MTC2: null, systematic mutation set, significant growth reduction relative to wt after treatment with isobutanol PMID:34645498
- MXR1: null, systematic mutation set, significant growth reduction relative to wt after treatment with isobutanol PMID:34645498
- NYV1: null, systematic mutation set, significant growth reduction relative to wt after treatment with isobutanol PMID:34645498
- PDC1: null, systematic mutation set, significant growth reduction relative to wt after treatment with isobutanol PMID:34645498
- PIB2: null, systematic mutation set, significant growth reduction relative to wt after treatment with isobutanol PMID:34645498
- PMR1: null, systematic mutation set, significant growth reduction relative to wt after treatment with isobutanol PMID:34645498
- POP2: null, systematic mutation set, significant growth reduction relative to wt after treatment with isobutanol PMID:34645498
- POS5: null, systematic mutation set, significant growth reduction relative to wt after treatment with isobutanol PMID:34645498
- PRS3: null, classical genetics, lower cell density relative to wt; rescued by supplementation with 200 μg/ml tryptophan PMID:34645498; null, systematic mutation set, significant growth reduction relative to wt after treatment with isobutanol PMID:34645498
- QCR6: null, systematic mutation set, significant growth reduction relative to wt after treatment with isobutanol PMID:34645498
- RAD33: null, systematic mutation set, significant growth reduction relative to wt after treatment with isobutanol PMID:34645498
- RAS2: null, systematic mutation set, significant growth reduction relative to wt after treatment with isobutanol PMID:34645498
- RPB4 (DNA-directed RNA polymerase II subunit RPB4): null, systematic mutation set, significant growth reduction relative to wt after treatment with isobutanol PMID:34645498
- RPE1: null, systematic mutation set, significant growth reduction relative to wt after treatment with isobutanol PMID:34645498; null, classical genetics, poor growth relative to wt in the presence of 1% isobutanol using spot assays, and ~25% lower growth PMID:38708451
- RPL12B: null, systematic mutation set, significant growth reduction relative to wt after treatment with isobutanol PMID:34645498
- RPL29: null, systematic mutation set, significant growth reduction relative to wt after treatment with isobutanol PMID:34645498
- RPL34B: null, systematic mutation set, significant growth reduction relative to wt after treatment with isobutanol PMID:34645498
- RPN4 (stress-regulated transcription factor RPN4): null, systematic mutation set, significant growth reduction relative to wt after treatment with isobutanol PMID:34645498
- RPS23B: null, systematic mutation set, significant growth reduction relative to wt after treatment with isobutanol PMID:34645498
- RRT12: null, systematic mutation set, significant growth reduction relative to wt after treatment with isobutanol PMID:34645498
- RXT2: null, systematic mutation set, significant growth reduction relative to wt after treatment with isobutanol PMID:34645498
- SBH2: null, systematic mutation set, significant growth reduction relative to wt after treatment with isobutanol PMID:34645498
- SEC28: null, systematic mutation set, significant growth reduction relative to wt after treatment with isobutanol PMID:34645498
- SEC66: null, systematic mutation set, significant growth reduction relative to wt after treatment with isobutanol PMID:34645498
- SEC72: null, systematic mutation set, significant growth reduction relative to wt after treatment with isobutanol PMID:34645498
- SEM1: null, systematic mutation set, significant growth reduction relative to wt after treatment with isobutanol PMID:34645498
- SER2: null, systematic mutation set, significant growth reduction relative to wt after treatment with isobutanol PMID:34645498
- SHS1: null, systematic mutation set, significant growth reduction relative to wt after treatment with isobutanol PMID:34645498
- SIT4 (type 2A-related serine/threonine-protein phosphatase SIT4): null, systematic mutation set, significant growth reduction relative to wt after treatment with isobutanol PMID:34645498
- SLC1: null, systematic mutation set, significant growth reduction relative to wt after treatment with isobutanol PMID:34645498
- SLM4 (Slm4p): null, systematic mutation set, significant growth reduction relative to wt after treatment with isobutanol PMID:34645498
- SLX5: null, systematic mutation set, significant growth reduction relative to wt after treatment with isobutanol PMID:34645498
- SLX8: null, systematic mutation set, significant growth reduction relative to wt after treatment with isobutanol PMID:34645498
- SND1: null, systematic mutation set, significant growth reduction relative to wt after treatment with isobutanol PMID:34645498
- SND3: null, systematic mutation set, significant growth reduction relative to wt after treatment with isobutanol PMID:34645498
- SNF6: null, systematic mutation set, significant growth reduction relative to wt after treatment with isobutanol PMID:34645498
- SOD2: null, systematic mutation set, significant growth reduction relative to wt after treatment with isobutanol PMID:34645498
- SPC72: null, systematic mutation set, significant growth reduction relative to wt after treatment with isobutanol PMID:34645498
- SRB5: null, systematic mutation set, significant growth reduction relative to wt after treatment with isobutanol PMID:34645498
- SRB8: null, systematic mutation set, significant growth reduction relative to wt after treatment with isobutanol PMID:34645498
- SRO9: null, systematic mutation set, significant growth reduction relative to wt after treatment with isobutanol PMID:34645498
- SSD1: null, systematic mutation set, significant growth reduction relative to wt after treatment with isobutanol PMID:34645498
- SSN8: null, systematic mutation set, significant growth reduction relative to wt after treatment with isobutanol PMID:34645498
- SSO2: null, systematic mutation set, significant growth reduction relative to wt after treatment with isobutanol PMID:34645498
- SUN4: null, systematic mutation set, significant growth reduction relative to wt after treatment with isobutanol PMID:34645498
- SUS1: null, systematic mutation set, significant growth reduction relative to wt after treatment with isobutanol PMID:34645498
- SWI3: null, systematic mutation set, significant growth reduction relative to wt after treatment with isobutanol PMID:34645498
- SWI4: null, systematic mutation set, significant growth reduction relative to wt after treatment with isobutanol PMID:34645498
- TKL1: null, systematic mutation set, significant growth reduction relative to wt after treatment with isobutanol PMID:34645498
- TOR1: null, systematic mutation set, significant growth reduction relative to wt after treatment with isobutanol PMID:34645498
- TPD3: null, systematic mutation set, significant growth reduction relative to wt after treatment with isobutanol PMID:34645498
- TPM1 (tropomyosin TPM1): null, systematic mutation set, significant growth reduction relative to wt after treatment with isobutanol PMID:34645498
- TRP1 (phosphoribosylanthranilate isomerase TRP1): null, systematic mutation set, significant growth reduction relative to wt after treatment with isobutanol PMID:34645498
- TRP2: null, classical genetics, lower cell density relative to wt, at both 1% and 1.5%; rescued in a dose-dependent manner (100-400  PMID:34645498; null, systematic mutation set, significant growth reduction relative to wt after treatment with isobutanol PMID:34645498
- TRP3 (bifunctional anthranilate synthase/indole-3-glycerol-phosphate synthase): null, systematic mutation set, significant growth reduction relative to wt after treatment with isobutanol PMID:34645498
- TRP4: null, systematic mutation set, significant growth reduction relative to wt after treatment with isobutanol PMID:34645498
- TRP5: null, classical genetics, lower cell density relative to wt, at both 1% and 1.5%; rescued in a dose-dependent manner (100-400  PMID:34645498; null, systematic mutation set, significant growth reduction relative to wt after treatment with isobutanol PMID:34645498
- TUB3: null, systematic mutation set, significant growth reduction relative to wt after treatment with isobutanol PMID:34645498
- UAF30: null, systematic mutation set, significant growth reduction relative to wt after treatment with isobutanol PMID:34645498
- UBC8: null, systematic mutation set, significant growth reduction relative to wt after treatment with isobutanol PMID:34645498
- UBP13: null, systematic mutation set, significant growth reduction relative to wt after treatment with isobutanol PMID:34645498
- UBP15: null, systematic mutation set, significant growth reduction relative to wt after treatment with isobutanol PMID:34645498
- UCC1: null, systematic mutation set, significant growth reduction relative to wt after treatment with isobutanol PMID:34645498
- UME6: null, systematic mutation set, significant growth reduction relative to wt after treatment with isobutanol PMID:34645498
- UMP1: null, systematic mutation set, significant growth reduction relative to wt after treatment with isobutanol PMID:34645498
- VAC14: null, systematic mutation set, significant growth reduction relative to wt after treatment with isobutanol PMID:34645498
- VMA1: null, systematic mutation set, significant growth reduction relative to wt after treatment with isobutanol PMID:34645498
- VMA21: null, systematic mutation set, significant growth reduction relative to wt after treatment with isobutanol PMID:34645498
- VMA22: null, systematic mutation set, significant growth reduction relative to wt after treatment with isobutanol PMID:34645498
- VPS15: null, systematic mutation set, significant growth reduction relative to wt after treatment with isobutanol PMID:34645498
- VPS16: null, systematic mutation set, significant growth reduction relative to wt after treatment with isobutanol PMID:34645498
- YBL094C: null, systematic mutation set, significant growth reduction relative to wt after treatment with isobutanol PMID:34645498
- YBL100C: null, systematic mutation set, significant growth reduction relative to wt after treatment with isobutanol PMID:34645498
- YBR134W: null, systematic mutation set, significant growth reduction relative to wt after treatment with isobutanol PMID:34645498
- YBR144C (uncharacterized protein): null, systematic mutation set, significant growth reduction relative to wt after treatment with isobutanol PMID:34645498
- YBR196C-A: null, systematic mutation set, significant growth reduction relative to wt after treatment with isobutanol PMID:34645498
- YCK1: null, systematic mutation set, significant growth reduction relative to wt after treatment with isobutanol PMID:34645498
- YCL007C: null, systematic mutation set, significant growth reduction relative to wt after treatment with isobutanol PMID:34645498
- YCL042W: null, systematic mutation set, significant growth reduction relative to wt after treatment with isobutanol PMID:34645498
- YCL046W: null, systematic mutation set, significant growth reduction relative to wt after treatment with isobutanol PMID:34645498
- YDJ1: null, systematic mutation set, significant growth reduction relative to wt after treatment with isobutanol PMID:34645498
- YDL172C: null, systematic mutation set, significant growth reduction relative to wt after treatment with isobutanol PMID:34645498
- YDR008C: null, systematic mutation set, significant growth reduction relative to wt after treatment with isobutanol PMID:34645498
- YDR417C: null, systematic mutation set, significant growth reduction relative to wt after treatment with isobutanol PMID:34645498
- YER066C-A: null, systematic mutation set, significant growth reduction relative to wt after treatment with isobutanol PMID:34645498
- YGL024W: null, systematic mutation set, significant growth reduction relative to wt after treatment with isobutanol PMID:34645498
- YGR210C: null, systematic mutation set, significant growth reduction relative to wt after treatment with isobutanol PMID:34645498
- YHR180W: null, systematic mutation set, significant growth reduction relative to wt after treatment with isobutanol PMID:34645498
- YJL120W: null, systematic mutation set, significant growth reduction relative to wt after treatment with isobutanol PMID:34645498
- YLR111W (uncharacterized protein): null, systematic mutation set, significant growth reduction relative to wt after treatment with isobutanol PMID:34645498
- YMR007W: null, systematic mutation set, significant growth reduction relative to wt after treatment with isobutanol PMID:34645498
- YMR326C: null, systematic mutation set, significant growth reduction relative to wt after treatment with isobutanol PMID:34645498
- YNR021W: null, systematic mutation set, significant growth reduction relative to wt after treatment with isobutanol PMID:34645498
- YOR200W: null, systematic mutation set, significant growth reduction relative to wt after treatment with isobutanol PMID:34645498
- YOR331C: null, systematic mutation set, significant growth reduction relative to wt after treatment with isobutanol PMID:34645498
- YPR089W: null, systematic mutation set, significant growth reduction relative to wt after treatment with isobutanol PMID:34645498
- YPR123C: null, systematic mutation set, significant growth reduction relative to wt after treatment with isobutanol PMID:34645498
- ZNF1 (DNA-binding domain containing protein): null, classical genetics, severe growth inhibition relative to wt in the presence of 1% isobutanol using spot assays, and ~25% PMID:38708451
- ZWF1: null, classical genetics, lower cell density relative to wt; rescued by supplementation with 200 μg/ml tryptophan PMID:34645498; null, systematic mutation set, significant growth reduction relative to wt after treatment with isobutanol PMID:34645498; null, classical genetics, poor growth relative to wt in the presence of 1% isobutanol using spot assays, and ~25% lower growth PMID:38708451
